Organism: Homo sapiens
Source: miEAA, miRTarBase mature

microRNAs (8):
hsa-miR-4703-3p, hsa-let-7f-5p, hsa-miR-150-5p, hsa-miR-6778-3p, hsa-miR-5697, hsa-miR-1244, hsa-miR-203a-3p, hsa-miR-6814-5p

microRNA set: NKX2-1
